Organism: Gallus gallus
Source: Gene Ontology annotations
Aspect: biological process
Evidence codes: IEA electronic annotation

Genes annotated directly (1):
- GPR180 (G protein-coupled receptor 180): involved in, IEA

GO term: response to pheromone
Any process that results in a change in state or activity of a cell or an organism (in terms of movement, secretion, enzyme production, gene expression, etc.) as a result of a pheromone stimulus.
Identifier: GO:0019236
Synonyms: pheromone response
Parent terms: is a response to chemical
